# secretory granule-lysosome fusion

Organism: Rattus norvegicus
Source: Gene Ontology annotations
Aspect: biological process
Evidence codes: IBA biological aspect of ancestor

The cellular process that results in the fusion of secretory granules with lysosomes to form crinosomes.

Genes annotated directly (1):
- Vamp7 (vesicle-associated membrane protein 7): involved in, IBA

Identifier: GO:0160156
Parent terms: is a vesicle fusion; part of crinophagy
